# Roof plate, Brain

Organism: Mus musculus
Source: singleCellBase
Tissue: Brain

Markers, PMID 30872278 (3):
Ezr, Rspo3, Ttr

Markers, PMID 30872278 (35):
Alcam Bmp4 Bmp7 Ca14 Calml4 Cbln1 Clic6 Esm1 Ezr Fgf8 Fibcd1 Galnt12 Ifitm2 Igfbp7 Jhy Kcna5 Klhdc8b Klk8 Lypd6 Mab21l2 Mdk Msx1 Nrn1 Rbp4 Rspo2
Selenop Serpinh1 Sfrp1 Slit2 Sostdc1 Tmem108 Trpm3 Vtn Wnt1 Wnt9a

Papers: Defining developmental diversification of diencephalon neurons through single cell gene expression profiling
